Decreased Heart Left Ventricle Wall Thickness MP:0021158
Mus musculus, Enrichr library MGI Mammalian Phenotype Level 4 2024

Set type: genes associated with a phenotype
Resource: http://www.informatics.jax.org/

Genes (14):
- Myh6 (myosin, heavy polypeptide 6, cardiac muscle, alpha)
- Nkx2-5 (NK2 homeobox 5)
- Shc1 (src homology 2 domain-containing transforming protein C1)
- Ace2 (angiotensin converting enzyme 2)
- Lmod2 (leiomodin 2 (cardiac))
- Fkbp1a (FK506 binding protein 1a)
- Shroom3 (shroom family member 3)
- Rxra (retinoid X receptor alpha)
- Rbm20 (RNA binding motif protein 20)
- Mrgprd (MAS-related GPR, member D)
- Tbx20 (T-box 20)
- Il6 (interleukin 6)
- Actn2 (actinin alpha 2)
- Srsf5 (serine and arginine-rich splicing factor 5)
